Organism: Mus musculus
Source: Enrichr library MGI Mammalian Phenotype 2017
Set type: genes associated with a phenotype

Genes (9):
Cdh23, Espn, Fgfr1, KCNE1B, Lrp2, Myo7a, Otog, Slc4a11, Tyrp1

Gene list: MP:0003878 abnormal ear physiology
